Organism: Saccharomyces cerevisiae S288C
Source: Saccharomyces Genome Database phenotype annotations

Genes whose perturbation gives this phenotype (14):
- ATG12 (Atg12p): null, classical genetics, localization of Atg3p to the pre-autophagosomal structure (PAS) is absent after induction of autopha PMID:25680528
- ATG14 (Atg14p): null, classical genetics, displays diffuse cytoplasmic rather than pre-autophagosomal structure (PAS) localization in the pres PMID:24165940; null, classical genetics, localization of Atg3p to the pre-autophagosomal structure (PAS) is absent after induction of autopha PMID:25680528; null, classical genetics, reduction in the delivery of Vps13 to the vacuole where it is degraded during rapamycin-induced star PMID:32690699
- ATG8 (ubiquitin-like protein ATG8): null, classical genetics, localization of Atg3p to the pre-autophagosomal structure (PAS) is decreased after induction of auto PMID:25680528
- CDC14 (phosphoprotein phosphatase CDC14): conditional, classical genetics, elevated temperature (37°C), fewer cells display GFP-Atg8p pre-autophagosomal structure (PAS) localization in the presence of rap PMID:29694832
- LNP1 (Lnp1p): null, classical genetics, reduction in the rapamycin-induced colocalization of Atg11p and Atg40p PMID:29915089; null, classical genetics, reduction in the rapamycin-induced increase in Atg40p puncta in the cell interior PMID:29915089
- PPT1 (protein serine/threonine phosphatase): null, classical genetics, nuclear accumulation of Hsp82p in 80% of rapamycin-treated null cells compared to 40% of rapamycin-t PMID:32920053
- SCS2 (phosphatidylinositol-binding protein SCS2): null, classical genetics, increased migration of nucleolar proteins destined for micronucleophagic degradation, such as Nop1p, PMID:39232457
- SCS22 (phospholipid metabolism-regulating protein SCS22): null, classical genetics, increased migration of nucleolar proteins destined for micronucleophagic degradation, such as Nop1p, PMID:39232457
- SIT4 (type 2A-related serine/threonine-protein phosphatase SIT4): null, classical genetics, rapamycin-induced localization of Gln3p to the nucleus is blocked in the sit4 null mutant PMID:10604478
- TAP42 (Tap42p): conditional, classical genetics, permissive temperature (24°C), rapamycin-induced localization of Gln3p to the nucleus is mostly blocked in the tap42 mutant and onl PMID:10604478
- TIP41 (Tip41p): null, classical genetics, rapamycin-induced nuclear translocation of Gln3p is blocked and it remains cytoplasmic in the null PMID:11741537
- URE2 (glutathione peroxidase): null, classical genetics, Gln3p localizes to the cytoplasm in wt cells, but is mostly nuclear in the null mutant, and complete PMID:10604478
- VPS13 (membrane morphogenesis protein VPS13): gain of function, classical genetics, mutant Vps13p fails to accumulate at the NVJ following rapamycin treatment PMID:41213228
- ZUO1 (zuotin): null, classical genetics, decrease in the localization of Atg8p to the vacuole relative to wt after rapamycin-induced starvati PMID:37984430

Phenotype: protein/peptide distribution: abnormal (sirolimus)
Parent terms: is a protein/peptide distribution: abnormal
